Set: TG(22:5(4Z,7Z,10Z,13Z,16Z)/o-18:0/22:5(4Z,7Z,10Z,13Z,16Z))
Species: Homo sapiens
Database: Harmonizome dataset HMDB Metabolites of Enzymes
Link: http://www.hmdb.ca/metabolites/HMDB55141
Set type: metabolite
Association: protein-metabolite associations by manual literature curation
Measurement: association by literature curation

Genes (34):
- APOA4 (apolipoprotein A4)
- CPT1B (carnitine palmitoyltransferase 1B)
- LIPF (lipase F, gastric type)
- MOGAT1 (monoacylglycerol O-acyltransferase 1)
- P4HB (prolyl 4-hydroxylase subunit beta)
- APOB (apolipoprotein B)
- CEL (carboxyl ester lipase)
- PNLIP (pancreatic lipase)
- LIPG (lipase G, endothelial type)
- PNLIPRP2 (pancreatic lipase related protein 2 (gene/pseudogene))
- CPT2 (carnitine palmitoyltransferase 2)
- CETP (cholesteryl ester transfer protein)
- APOA1 (apolipoprotein A1)
- LIPE (lipase E, hormone sensitive type)
- MGLL (monoglyceride lipase)
- APOA5 (apolipoprotein A5)
- MOGAT3 (monoacylglycerol O-acyltransferase 3)
- PNPLA3 (patatin like domain 3, 1-acylglycerol-3-phosphate O-acyltransferase)
- PNPLA4 (patatin like domain 4, phospholipase and triacylglycerol lipase)
- MOGAT2 (monoacylglycerol O-acyltransferase 2)
- APOE (apolipoprotein E)
- DGAT2 (diacylglycerol O-acyltransferase 2)
- PLB1 (phospholipase B1)
- LIPC (lipase C, hepatic type)
- CES1 (carboxylesterase 1)
- DGAT1 (diacylglycerol O-acyltransferase 1)
- PNLIPRP1 (pancreatic lipase related protein 1)
- CPT1A (carnitine palmitoyltransferase 1A)
- LIPA (lipase A, lysosomal acid type)
- APOC3 (apolipoprotein C3)
- SLC27A1 (solute carrier family 27 member 1)
- LPL (lipoprotein lipase)
- CD36 (CD36 molecule (CD36 blood group))
- MTTP (microsomal triglyceride transfer protein)
